Gene set: PMC3060339-emmm0003-0089-SD1.pdf-6-ENSG00000120899 PTK2B
Species: Homo sapiens
Database: Enrichr library Rummagene kinases
Study: PMC3060339
Set type: gene sets mined from supplementary tables of open-access papers
Resource: https://rummagene.com/

Genes (13):
- MCMDC2 (minichromosome maintenance domain containing 2)
- DUSP4 (dual specificity phosphatase 4)
- ST3GAL1 (ST3 beta-galactoside alpha-2,3-sialyltransferase 1)
- KIF13B (kinesin family member 13B)
- STAU2 (staufen double-stranded RNA binding protein 2)
- GSDMC (gasdermin C)
- FAM78A (family with sequence similarity 78 member A)
- PAG1 (phosphoprotein membrane anchor with glycosphingolipid microdomains 1)
- IER5L (immediate early response 5 like)
- KLF6 (KLF transcription factor 6)
- PTK2B (protein tyrosine kinase 2 beta)
- IKBKB (inhibitor of nuclear factor kappa B kinase subunit beta)
- FNBP1 (formin binding protein 1)
